microRNA set: Zfand1
Species: Mus musculus
Database: miEAA, miRTarBase mature

microRNAs (1):
mmu-miR-140-5p
